InterPro Predicted Protein Domain Annotations
Organism: Homo sapiens
Source: Harmonizome
Protein domains predicted for gene products based on sequence similarity to known domain signatures

## Sda1
Genes: SDAD1

## Aconitase/3-isopropylmalate dehydratase, swivel
Genes: ACO1, ACO2, IREB2

## Nuclear pore complex, NUP2/50/61
Genes: NUP50

## Oxo-4-hydroxy-4-carboxy-5-ureidoimidazoline decarboxylase
Genes: URAD

## Prostanoid EP4 receptor
Genes: PTGER4

## Centrosomal protein of 170kDa
Genes: CEP170

## Protein of unknown function DUF1640
Genes: CCDC90B, MCUR1

## Protein of unknown function DUF4508
Genes: C14orf119

## Peptidase C69, dipeptidase A
Genes: SCRN1, SCRN2, SCRN3

## Protein of unknown function DUF4506
Genes: C10orf88

## Glucosylceramidase
Genes: GBA2

## Protein of unknown function DUF947
Genes: RRP36

## Neuroligin
Genes: NLGN1, NLGN2, NLGN3, NLGN4X, NLGN4Y

## Thrombospondin-2
Genes: THBS2

## Proenkephalin A
Genes: PENK

## Melanocortin/ACTH receptor
Genes: MC1R, MC2R, MC3R, MC4R, MC5R

## Protein of unknown function DUF4597
Genes: CLMB

## Toll-like receptor 6
Genes: TLR6

## Homeodomain engrailed
Genes: EN1, EN2

## Signal transducer CD24
Genes: CD24

## Haemoglobin, zeta
Genes: HBZ

## P2Y6 purinoceptor
Genes: P2RY6

## Protein of unknown function DUF2368
Genes: PLGRKT

## Adenylyltransferase and sulfurtransferase MOCS3/Uba4
Genes: MOCS3

## Domain of unknown function DUF1973
Genes: CLCA1, CLCA2, CLCA4

## Methylthiotransferase
Genes: CDK5RAP1, CDKAL1

## Wnt-4 protein
Genes: WNT4

## Deoxycytidylate deaminase
Genes: DCTD

## Troponin I residues 1-32
Genes: TNNI3

## Fascin-3
Genes: FSCN3

